Organism: Homo sapiens
Source: ChEA3 tissue library, brain
Content: genes co-expressed with the factor in samples of this tissue

Co-expressed genes (300):
PSMB5, LDHB, LSM12, RP11-690C23.5, FADS2B, THRAP3, RP13-177J6.4, RP11-299J3.6, DPYSL2, BEND3P2, RP11-460G11.2, CTD-2049O17.1, ANKRD10, EYA3, RP11-572P18.1, PSMB6, PSMB3, LIX1, AIMP2, CTD-2218G20.1, LLNLF-18A12.1, PSMA2, ETV6, RP5-908D6.1, RP11-781M16.1,
GSTP1, TPI1, MTPAP, KCNMB2, EI24P4, RP11-515E23.1, TLK1, FAAH2, CDC123, CSNK1A1, RPL7, ZNF286A, LDHAL6CP, F2RL3, PRDX2, H2AZ1, OSER1, ARPIN-AP3S2, PHPT1, HMGN2, ANAPC15, ACOD1, CHP1, TMSB15A, GLTPP1,
ATP5F1C, ARID2, ZNF662, SARNP, CNOT9, LYL1, AC018696.4, CH17-333M13.2, ADH4, CD300LD, MTF2, OR4K5, C2orf68, DPH5, ZNF630, CPAP, RP4-635E18.9, UBB, EEF1A1P6, EFCAB3, TMEM209, RP11-347H15.3, TUBA1A, SLC5A1, AP002884.2,
ATP5PO, CASP2, SRPRB, DBI, SUMO1, BARD1, OR8S1, PGA5, GIMAP1, AC022182.2, HAT1, ZNF284, INSR, BNIP1, ZNF44, CAPN13, IAH1, COA3, TOB1, SRSF3, HMGB1, AC131263.1, RDH16, NSMCE1, STMN1,
AC012512.1, XRRA1, LECT2, HSD17B7P2, GIP, DDX5, COX6A1, CEP41, RP11-318C24.1, CTCFL, CCT6A3P, NIF3L1, CCDC38, AKR1B15, DCUN1D1, LSM5, CCL28, SNRPGP10, NUP107, RP11-673C5.1, FANCD2, DCLRE1C, CHURC1-FNTB, THAP12P9, PSMA6,
USP3, TMEM87A, XRCC6, TMEM105, COPS8, BAG4, THOC2, SULT2A1, ZGRF1, OCLN, CAPZA1, C6orf62, FAM76A, SKIDA1, FDFT1, LRRC74B, ILF2, PCDHB11, RP11-974F13.1, RP1-76C18.1, ATP5MC2, S100PBP, RNFT1, AL365202.1, ADAM29,
PSPHP1, ANKDD1B, NOP10, DAD1, CEP162, PTBP2, IL12RB1, PLA2G2D, POGLUT1, PSMB1, PIGC, RP11-286N22.8, LLNLR-285B5.1, NUP43, IDH1, MRPL45, SAMD7, NEDD8, NDE1P2, RPL21P28, SLC22A25, SRSF10, INSL6, SALL3, WFDC12,
CPA2, GLYATL1, CDKAL1, RRM1, CHURC1, MIDEAS, AC007906.1, HELLS, TOR1AIP2, STX8, RP11-568K15.1, SNCAIP, METTL17, MRPL39, NUDT19, CYP1A2, G6PC1, SOX4, SLX4IP, SLC35F1, ERICH2, SLC6A20, MPV17, EEF1A1P13, C9orf72,
RP11-386I23.1, MRPS18A, DDX47, ECH1, RBBP4P1, SRP9, PSMA2P2, ACAT2, ZNF22, RP11-159F24.2, ASCC1, RP5-1000K24.2, TRA2A, VDAC3, RP11-74M13.4, UGT1A1, PDE6A, TMC2, ITGAE, MRPL33, DNAJB7, SPDYE8, GAPDHP40, C1orf56, NIBAN3,
SEC14L6, RAD51B, GOLT1A, USHBP1, ALG8, TMCO2, EXOC3L2, TMEM33, HTRA4, RP11-420A21.1, SET, SRSF6, CDC23, ACSM6, AC144530.1, HSP90AB1, HCAR1, RBM4, H3-3B, SAR1A, AC004824.1, AC004824.2, MAPK1IP1L, XRCC5, LEMD1,
RP11-141C7.2, HAAO, COX7A2, LINC02898, ECI2, NHSL1, CASP14, C2CD4A, TP53, FBXO48, PDHB, DNAJA1, EEF1A1P14, RHBG, CYP2B7P, OTUD6A, CNOT2, SMC3, EXOSC8, GADL1, ALPK1, GLRA1, MRPL42, ATP8A2P3, STK31,
MORF4L1, CSTL1, IGDCC4, PPP1CB, ACSM2A, GTSF1, SHISAL2A, SYCP1, ETNK1, PSMD11, EIF2S1, CEP95, OR6F1, H3P6, RP11-244E17.1, RP11-234A1.1, TCF23, PSMA4, UFC1, VTA1, FABP5P7, FAM234B, EIF4E, IYD, PLEKHH2

Transcription factor: THYN1 (thymocyte nuclear protein 1)
